Organism: Drosophila melanogaster
Source: FlyEnrichr library GO Biological Process GeneRIF Predicted zscore
Set type: genes predicted for the term from their co-expression with genes already linked to it

Genes (10):
- Cenp-C (Centromeric protein-C)
- feo (fascetto)
- rig (rigor mortis)
- Ge-1 (Ge-1)
- Nup154 (Nucleoporin 154kD)
- Spc105R (Spc105-related)
- mu2 (mutator 2)
- PolH (DNA polymerase eta)
- pds5 (precocious dissociation of sisters 5)
- Sym (Symplekin)

Set: meiotic spindle checkpoint (GO:0044779)
